dihydropyrimidine dehydrogenase (NADP+) activity
Sus scrofa, Gene Ontology annotations

Catalysis of the reaction: 5,6-dihydrouracil + NADP+ = uracil + NADPH + H+.

Identifier: GO:0017113
Synonyms: dihydropyrimidine dehydrogenase activity
Parent terms: is a oxidoreductase activity, acting on the CH-CH group of donors, NAD or NADP as acceptor
Aspect: molecular function
Evidence codes: EXP inferred from experiment; IBA biological aspect of ancestor; IDA direct assay; IEA electronic annotation; ISS sequence or structural similarity

Genes annotated directly (1):
- DPYD (dihydropyrimidine dehydrogenase): enables, EXP PMID:20831907; IDA PMID:33755421; IDA PMID:34032117; EXP PMID:8083224; 5 more
